# mildly elevated creatine phosphokinase

Organism: Homo sapiens
Source: Harmonizome dataset HPO Gene-Disease Associations
Set type: phenotype
Association: gene-phenotype associations by mapping disease genes to disease phenotypes
Measurement: association by data aggregation

Genes (15):
COL6A2 MYH14 NEB ACTA1 COL6A1 POLG FLNC PLEKHG5 GFPT1 TFG MYH7 TIA1 COL6A3 LMNA DOK7

Link: http://compbio.charite.de/hpoweb/showterm?id=HP:0008180
